# RPS6KA2

Organism: Homo sapiens
Source: miEAA, miRTarBase mature

microRNAs (14):
- hsa-miR-1225-3p
- hsa-miR-1247-3p
- hsa-miR-1343-5p
- hsa-miR-3150a-3p
- hsa-miR-3175
- hsa-miR-335-5p
- hsa-miR-370-5p
- hsa-miR-4755-3p
- hsa-miR-5006-5p
- hsa-miR-5587-3p
- hsa-miR-6763-5p
- hsa-miR-6825-5p
- hsa-miR-6827-5p
- hsa-miR-939-5p
